microRNA set: SHISA5
Species: Homo sapiens
Database: miEAA, NPInter mature

microRNAs (48):
- hsa-miR-10a-3p
- hsa-miR-10b-3p
- hsa-miR-1197
- hsa-miR-1224-3p
- hsa-miR-1286
- hsa-miR-138-2-3p
- hsa-miR-142-3p
- hsa-miR-149-3p
- hsa-miR-188-3p
- hsa-miR-214-3p
- hsa-miR-216a-3p
- hsa-miR-217-5p
- hsa-miR-219a-5p
- hsa-miR-22-3p
- hsa-miR-27b-3p
- hsa-miR-296-3p
- hsa-miR-3064-3p
- hsa-miR-3074-3p
- hsa-miR-31-5p
- hsa-miR-3125
- hsa-miR-3128
- hsa-miR-324-3p
- hsa-miR-329-3p
- hsa-miR-330-3p
- hsa-miR-33a-3p
- hsa-miR-33b-3p
- hsa-miR-342-3p
- hsa-miR-362-5p
- hsa-miR-3681-3p
- hsa-miR-382-5p
- hsa-miR-409-5p
- hsa-miR-410-3p
- hsa-miR-4269
- hsa-miR-449b-3p
- hsa-miR-485-3p
- hsa-miR-488-3p
- hsa-miR-494-3p
- hsa-miR-542-3p
- hsa-miR-593-3p
- hsa-miR-6504-3p
- hsa-miR-665
- hsa-miR-671-3p
- hsa-miR-6835-3p
- hsa-miR-6866-3p
- hsa-miR-6884-5p
- hsa-miR-6893-3p
- hsa-miR-877-3p
- hsa-miR-940
